GO term: regulation of hemostasis
Species: Xenopus laevis
Database: Gene Ontology annotations
Description: Any process that modulates the frequency, rate or extent of hemostasis.
Identifier: GO:1900046
Parent terms: is a regulation of biological process; is a regulation of body fluid levels
Regulates: regulates hemostasis
Child terms with annotated genes: regulation of blood coagulation (10); negative regulation of hemostasis (6); positive regulation of hemostasis (2)
Aspect: biological process
Evidence codes: ISS sequence or structural similarity

Genes annotated directly (1):
- tph1.L (tryptophan hydroxylase 1 L homeolog): acts upstream of or within, ISS

Further genes annotated to more specific terms (10):
cpb2.L, cpb2.S, serpinc1.L, serpinc1.S, serpine2.L, serpine2.S, serpinf2.L, serpinf2.S, tmx1.L, tmx1.S
